# molindone

Organism: Homo sapiens
Source: DrugCentral

Targets (15):
- ADRA1A (adrenoceptor alpha 1A): pKi 5.583; gpcr
- ADRA2A (adrenoceptor alpha 2A): pKi 5.96; gpcr
- ADRA2B (adrenoceptor alpha 2B): pKi 6.254; gpcr
- ADRA2C (adrenoceptor alpha 2C): pKi 6.763; gpcr
- CHRM3 (cholinergic receptor muscarinic 3): pKi 5; gpcr
- DRD2 (dopamine receptor D2): antagonist; mechanism of action; pIC50 6.157; gpcr
- DRD3 (dopamine receptor D3): pKi 7.42; gpcr
- DRD4 (dopamine receptor D4): pKi 5.62; gpcr
- HRH1 (histamine receptor H1): antagonist; pKi 5.7; gpcr
- HTR1A (5-hydroxytryptamine receptor 1A): pKi 5.421; gpcr
- HTR2A (5-hydroxytryptamine receptor 2A): antagonist; mechanism of action; pKi 6.5; gpcr
- HTR2C (5-hydroxytryptamine receptor 2C): pKi 5; gpcr
- HTR6 (5-hydroxytryptamine receptor 6): pKi 5.997; gpcr
- HTR7 (5-hydroxytryptamine receptor 7): pKi 6.58; gpcr
- SIGMAR1 (sigma receptor chaperone 1): pKi 6.907; membrane receptor
